viable curved elongated vegetative cell
Schizosaccharomyces pombe, PomBase single-locus phenotype annotations

A cell morphology phenotype in which a vegetatively growing cell is viable, is elongated, and is curved along the long axis. In a curved cell, the long axis follows a smooth bend rather than a straight line.

Identifier: FYPO:0002215
Synonyms: curved elongated viable cell; viable curved elongated cell; viable curved elongated cell during vegetative growth
Parent terms: is a viable elongated vegetative cell; is a viable curved vegetative cell; is a curved elongated vegetative cell
Child terms with annotated genes: viable curved elongated vegetative cell with abnormal septum (1); viable branched, curved, elongated vegetative cell (4); viable curved, elongated, swollen vegetative cell (2)

Genes whose perturbation gives this phenotype (15):
- alp13 (Clr6 histone deacetylase complex, chromodomain subunit Alp13/Eaf3): alp13delta (deletion, microscopy) PMID:23697806
- alp14 (microtubule polymerase alp14): alp14delta (deletion, microscopy) PMID:23697806
- alp31 (tubulin-specific chaperone cofactor A Alp31): alp31delta (deletion, microscopy) PMID:23697806
- amo1 (nuclear rim protein Amo1): amo1delta (deletion, microscopy) PMID:15797925
- ccq1 (shelterin complex HEAT repeat subunit Ccq1): ccq1delta (deletion, microscopy) PMID:23697806
- cph1 (Clr6 histone deacetylase-associated PHD protein-1 Cph1): cph1delta (deletion, microscopy) PMID:23697806
- cwf11 (protein Cwf11): cwf11delta (deletion, microscopy) PMID:23697806
- dss1 (proteasome regulatory particle lid subunit Dss1): dss1delta (deletion, microscopy) PMID:23697806
- iec1 (Ino80 complex subunit Iec1): iec1delta (deletion, microscopy) PMID:23697806
- klp8 (kinesin-like protein Klp8): klp8+ (wild_type, Overexpression, microscopy) PMID:31276301
- mal3 (microtubule-binding protein Mal3): mal3delta (deletion, microscopy) PMID:9348288
- pof10 (F-box/WD repeat protein Pof10): pof10deltaF-box (unknown, Not assayed or wild type, microscopy) PMID:11820777
- rhp6 (ubiquitin-conjugating enzyme E2 2): rhp6delta (deletion, microscopy) PMID:23697806
- tea1 (cell end marker Tea1): tea1delta (deletion, microscopy) PMID:9200612
- trm140 (tRNA (cytosine) methyltransferase): trm140delta (deletion, microscopy) PMID:23697806

Further genes annotated to more specific terms (7):
int6, med18, med31, mms19, moe1, pom1, sep1
